# TDH3

Organism: Saccharomyces cerevisiae
Source: YeastEnrichr library PPI Hubs BioGRID 2018
Set type: interaction partners of the named gene

Genes (133):
PTM1, SWH1, NYV1, SEC63, SHO1, RPN1, CCP1, BCY1, NAS6, SIR2, RVB1, MIC60, KEI1, ECM29, IXR1, VID24, SAM50, RPB3, RPF2, BFR1, MDM32, SWP1, VPS35, TOK1, CLC1,
GTS1, KAP123, YEH1, COX20, MYO3, SEN1, ANT1, HSP82, VTC1, GID7, COX18, OPT1, MCY1, RPB2, VOA1, RPT5, SGN1, MYO5, GPI17, VMA11, SNF1, ERV29, YOL075C, TOM71, YMD8,
LSM1, ULP2, ANP1, EMP47, FAT1, ADA2, RIC1, GLE1, CDC39, SAN1, ISD11, PUL4, VBA5, SMT3, YTA7, PUF3, RTS1, ORM2, HFI1, ENO1, MLP1, IRC15, ATG27, YPT7, FIN1,
YGR130C, NUP84, NAB2, YIG1, GCN5, TDH3, CWH41, SRP1, ESC1, SCD6, PIC2, UBC, SSA1, VRL1, PPH3, SSC1, SSB2, SSB1, TOM1, RPN11, SSA4, NUP42, PAT1, MRP8, RAD16,
CCT6, RLP7, NMD3, SEG1, ULP1, NHP10, GNP1, ERV14, KRE6, YCR043C, NRD1, IRC22, RPN10, IES2, UBX2, MLP2, NUP192, SEH1, TDH1, SPT20, MMM1, UBP3, VID30, GIS2, CDC43,
BRE5, RTT107, BAP2, SBP1, KAR2, DHH1, SRP72, SWI4
